Organism: Homo sapiens
Source: miEAA, NPInter mature

microRNAs (1):
hsa-miR-106a-3p

microRNA set: CTD-2258A20.4
